U2-type prespliceosome
Saccharomyces cerevisiae S288C, Gene Ontology annotations

A spliceosomal complex that is formed by association of the 5' splice site with the U1 snRNP, while the branch point sequence is recognized by the U2 snRNP. The prespliceosome includes many proteins in addition to those found in the U1 and U2 snRNPs. Commitment to a given pair of 5' and 3' splice sites occurs at the time of prespliceosome formation.

Identifier: GO:0071004
Synonyms: major prespliceosome
Parent terms: is a U2-type spliceosomal complex; is a prespliceosome
Aspect: cellular component
Evidence codes: IBA biological aspect of ancestor; IDA direct assay; IEA electronic annotation

Genes annotated directly (31):
- SMD3 (mRNA splicing protein SMD3): part of, IDA PMID:16618970
- PRP11 (spliceosome assembly protein PRP11): part of, IDA PMID:16618970; IBA
- MUD2 (Mud2p): part of, IBA
- YHC1 (Yhc1p): part of, IDA PMID:16618970; IEA
- PRP39 (Prp39p): part of, IDA PMID:16618970; IBA
- SME1 (mRNA splicing protein SME1): part of, IDA PMID:16618970
- CUS1 (U2 snRNP complex subunit CUS1): part of, IDA PMID:16618970
- URN1 (Urn1p): part of, IBA
- SMD1 (mRNA splicing protein SMD1): part of, IDA PMID:16618970
- SYF2 (Syf2p): part of, IDA PMID:11105756
- RSE1 (U2 snRNP complex subunit RSE1): part of, IDA PMID:16618970
- MSL1 (U2 snRNP complex subunit MSL1): part of, IDA PMID:16618970
- LEA1 (U2 snRNP complex subunit LEA1): part of, IDA PMID:16618970
- SMB1 (mRNA splicing protein SMB1): part of, IDA PMID:16618970; IBA
- NAM8 (Nam8p): part of, IDA PMID:16618970
- SMD2 (mRNA splicing protein SMD2): part of, IDA PMID:16618970
- SNU56 (Snu56p): part of, IDA PMID:16618970
- LUC7 (Luc7p): part of, IDA PMID:16618970; IBA
- LSM7 (Sm-like protein LSM7): part of, IBA
- PRP42 (mRNA splicing protein PRP42): part of, IDA PMID:16618970; IBA
- SNP1 (U1 snRNP complex subunit SNP1): part of, IDA PMID:16618970; IBA
- SYF1 (mRNA splicing protein SYF1): part of, IDA PMID:11105756
- HSH155 (U2 snRNP complex subunit HSH155): part of, IDA PMID:16618970; IBA
- SMX2 (mRNA splicing protein SMX2): part of, IDA PMID:16618970; IBA
- PRP9 (SF3a splicing factor complex subunit PRP9): part of, IDA PMID:16618970
- HSH49 (U2 snRNP complex subunit HSH49): part of, IDA PMID:16618970
- SNU71 (Snu71p): part of, IDA PMID:16618970
- MUD1 (Mud1p): part of, IDA PMID:16618970
- CLF1 (Clf1p): part of, IDA PMID:11105756
- PRP21 (Prp21p): part of, IDA PMID:16618970; IBA
- PRP40 (snoRNA-splicing protein PRP40): part of, IDA PMID:16618970; IBA
